GO term: rRNA pseudouridine synthesis
Species: Bos taurus
Database: Gene Ontology annotations
Description: The intramolecular conversion of uridine to pseudouridine in an rRNA molecule.
Identifier: GO:0031118
Parent terms: is a rRNA modification; is a pseudouridine synthesis
Child terms with annotated genes: enzyme-directed rRNA pseudouridine synthesis (4)
Aspect: biological process
Evidence codes: IBA biological aspect of ancestor; IEA electronic annotation

Genes annotated directly (3):
- DKC1 (dyskerin pseudouridine synthase 1): involved in, IEA
- NHP2 (NHP2 ribonucleoprotein): involved in, IBA
- RPUSD4 (RNA pseudouridine synthase D4): involved in, IEA

Further genes annotated to more specific terms (3):
RPUSD1, RPUSD3, TSR3
